# negative regulation of mitochondrial ATP synthesis coupled proton transport

Organism: Bos taurus
Source: Gene Ontology annotations
Aspect: biological process
Evidence codes: IDA direct assay

Any process that stops, prevents or reduces the frequency, rate or extent of mitochondrial ATP synthesis coupled proton transport.

Genes annotated directly (1):
- ATP5IF1 (ATP synthase inhibitory factor subunit 1): involved in, IDA PMID:10831597; IDA PMID:18687699

Identifier: GO:1905707
Parent terms: is a regulation of mitochondrial ATP synthesis coupled proton transport; is a negative regulation of ATP biosynthetic process
Regulates: negatively regulates proton motive force-driven mitochondrial ATP synthesis
